L-proline catabolic process
Xenopus laevis, Gene Ontology annotations

The chemical reactions and pathways resulting in the breakdown of L-proline.

Identifier: GO:0006562
Synonyms: proline breakdown; proline catabolism; proline degradation
Parent terms: is a L-proline metabolic process; is a amino acid catabolic process; is a proteinogenic amino acid catabolic process
Aspect: biological process
Evidence codes: IEA electronic annotation

Genes annotated directly (2):
- prodh.L (proline dehydrogenase (oxidase) 1 L homeolog): acts upstream of or within, IEA
- prodh2.L (proline dehydrogenase (oxidase) 2 L homeolog): acts upstream of or within, IEA
